Organism: Homo sapiens
Source: Harmonizome dataset GO Biological Process Annotations
Set type: biological process
Association: gene-biological process associations from curated gene annotations
Measurement: association by literature curation

Genes (33):
ANK1, CDC42, CDX2, CLIC4, CRB2, DLG1, DLG2, DLG3, DLG4, DLG5, ERBIN, EYA1, EZR, FOXF1, FOXJ1, ILK, LAMA1, LIN7A, LIN7B, LIN7C, LLGL1, MARK2, MTCL1, OOEP, PDZD11,
PRICKLE2, PRKCI, PTK7, RAP2A, SCRIB, SYNE4, TCF15, VANGL2

Set: establishment or maintenance of bipolar cell polarity
Any cellular process that results in the specification, formation or maintenance of a bipolar intracellular organization or cell growth patterns. (Gene Ontology, GO_0061245)
Link: http://amigo.geneontology.org/amigo/term/GO:0061245
